Organism: Homo sapiens
Source: Enrichr library Rare Diseases GeneRIF Gene Lists
Set type: genes associated with a disease
Resource: https://www.ncbi.nlm.nih.gov/gene/about-generif

Genes (106):
S100A9 IL4 MIR146A IL1A TNF ANTXR2 IL1B FOXP3 TGFB1 CD14 SNAPC4 TAP2 CRP MMP3 IL6 IL17A IL10 PSMB9 STAT3 HMGB1 HLA-DQB1 KIR2DS1 IL22 BMP2 FCGR3A
IL1R2 LEP KIR2DL1 MICA ANKH CXCL10 KIR2DS4 IL38 TNFRSF1A TP53 HLA-DRB1 SLC11A1 KIR3DS1 IL23A MEFV IL13 HLA-B ORMDL3 HLA-C KIR2DL3 S100A8 KIR2DL5A IL36RN TAP1 PTX3
ERAP1 KIR2DL2 CARD14 NFKBIA KIR3DL2 JAK2 NOD2 ERAP2 CARD9 DKK1 HLA-A KIR2DS2 KIR2DS3 VEGFA LTA ACE SOST HLA-E TLR4 IL1RN MBL2 CTLA4 NFKB1 IL12B TNFRSF11B
IL2 TNFSF12 NLRP3 TRAF3IP2 IL37 IFNG RUNX3 IL17RA VDR IL23R KIR2DS5 CCR5 TNFSF11 CCHCR1 CCR6 PRL PDCD1 IL33 PADI4 MTHFR TNFRSF1B KIR3DL1 TNFSF15 CCL2 CXCL8
IL21 TNFRSF11A PTPN22 ALPL HLA-DQA1 TLR2

Set: Spondylarthropathy
